UPK2 (Homo sapiens): relations recorded in curated interaction databases

UPK2 interacts with ABCA2 (BioGRID) [PMID 33961781]; ABCB6 (BioGRID) [PMID 33961781]; ABHD17B (BioGRID) [PMID 33961781]; ADGRE5 (BioGRID) [PMID 33961781]; ADGRF1 (BioGRID) [PMID 33961781]; ADGRG3 (IntAct/BioGRID) [PMID 32296183]; ADGRG6 (BioGRID) [PMID 33961781]; ADGRL1 (BioGRID) [PMID 33961781]; ADPGK (BioGRID) [PMID 33961781]; ALCAM (BioGRID) [PMID 33961781]; AMIGO1 (IntAct/BioGRID) [PMID 32296183]; ANTXR1 (BioGRID) [PMID 33961781]; ARFGEF1 (BioGRID) [PMID 33961781]; ARFGEF2 (BioGRID) [PMID 33961781]; ARL5B (BioGRID) [PMID 33961781]; ASGR2 (IntAct/BioGRID) [PMID 32296183]; ASIC1 (BioGRID) [PMID 33961781]; ATP12A (BioGRID) [PMID 33961781]; ATP13A3 (BioGRID) [PMID 33961781]; ATP1A3 (BioGRID) [PMID 33961781]; ATP2A3 (BioGRID) [PMID 33961781]; ATP6AP2 (IntAct/BioGRID) [PMID 32296183]; BACE2 (BioGRID) [PMID 33961781]; BCAM (BioGRID) [PMID 33961781]; BSCL2 (IntAct/BioGRID) [PMID 32296183].
UPK2 interacts with BTNL9 (IntAct/BioGRID) [PMID 32296183]; C1QL1 (BioGRID) [PMID 33961781]; C1QL4 (BioGRID) [PMID 33961781]; C3orf52 (IntAct/BioGRID) [PMID 32296183]; CACNA2D2 (BioGRID) [PMID 33961781]; CD74 (IntAct/BioGRID) [PMID 32296183]; CELSR2 (BioGRID) [PMID 33961781]; CLDN7 (IntAct/BioGRID) [PMID 32296183]; CLEC17A (IntAct/BioGRID) [PMID 32296183]; CLEC7A (IntAct/BioGRID) [PMID 32296183]; CLSTN3 (BioGRID) [PMID 33961781]; CNNM2 (BioGRID) [PMID 33961781]; CNNM4 (BioGRID) [PMID 33961781]; COMTD1 (BioGRID) [PMID 33961781]; CTNNA2 (BioGRID) [PMID 33961781]; DDR1 (BioGRID) [PMID 33961781]; DGCR2 (BioGRID) [PMID 33961781]; DIPK1A (BioGRID) [PMID 33961781]; EDEM3 (BioGRID) [PMID 33961781]; ERGIC3 (BioGRID) [PMID 33961781]; FAM234A (BioGRID) [PMID 33961781]; FANCD2 (BioGRID) [PMID 33961781]; FANCI (BioGRID) [PMID 33961781]; FASTKD1 (BioGRID) [PMID 33961781]; FCGR1A (IntAct/BioGRID) [PMID 32296183].
UPK2 interacts with FCGR2A (IntAct/BioGRID) [PMID 32296183]; FCGRT (IntAct/BioGRID) [PMID 32296183]; FNDC9 (IntAct/BioGRID) [PMID 32296183]; GALNT14 (BioGRID) [PMID 33961781]; GBF1 (BioGRID) [PMID 33961781]; GGCX (BioGRID) [PMID 33961781]; GGT7 (BioGRID) [PMID 33961781]; GPA33 (IntAct/BioGRID) [PMID 32296183]; HEATR1 (BioGRID) [PMID 33961781]; HEATR6 (BioGRID) [PMID 33961781]; HLA-C (BioGRID) [PMID 33961781]; HLA-F (BioGRID) [PMID 33961781]; HPN (IntAct/BioGRID) [PMID 32296183]; IL6ST (BioGRID) [PMID 33961781]; INTS2 (BioGRID) [PMID 33961781]; INTS4 (BioGRID) [PMID 33961781]; INTS5 (BioGRID) [PMID 33961781]; INTS7 (BioGRID) [PMID 33961781]; INTS8 (BioGRID) [PMID 33961781]; IPO11 (BioGRID) [PMID 33961781]; IPO13 (BioGRID) [PMID 33961781]; ITFG1 (BioGRID) [PMID 33961781]; ITIH2 (BioGRID) [PMID 33961781]; ITM2C (IntAct/BioGRID) [PMID 32296183]; KASH5 (IntAct/BioGRID) [PMID 25416956].
UPK2 interacts with KCNJ8 (BioGRID) [PMID 33961781]; KDELR2 (BioGRID) [PMID 33961781]; KIR2DL3 (IntAct/BioGRID) [PMID 32296183]; KIR2DS2 (BioGRID) [PMID 32296183]; KIR3DL3 (IntAct/BioGRID) [PMID 32296183]; KIRREL1 (BioGRID) [PMID 33961781]; LIME1 (IntAct/BioGRID) [PMID 32296183]; LMAN2L (BioGRID) [PMID 33961781]; LRP12 (BioGRID) [PMID 33961781]; LRRC8E (BioGRID) [PMID 33961781]; MIA2 (BioGRID) [PMID 33961781]; MMP15 (BioGRID) [PMID 33961781]; MON2 (BioGRID) [PMID 33961781]; NCR3LG1 (BioGRID) [PMID 33961781]; NLGN2 (BioGRID) [PMID 33961781]; NRP2 (BioGRID) [PMID 33961781]; PCDH1 (BioGRID) [PMID 33961781]; PCDH10 (BioGRID) [PMID 33961781]; PCDH9 (BioGRID) [PMID 33961781]; PCDHB2 (BioGRID) [PMID 33961781]; PCDHGA11 (BioGRID) [PMID 33961781]; PLP1 (IntAct/BioGRID) [PMID 32296183]; PON2 (BioGRID) [PMID 33961781]; PRKD2 (BioGRID) [PMID 33961781]; PRSS8 (BioGRID) [PMID 33961781].
UPK2 interacts with RHOF (BioGRID) [PMID 33961781]; RNF170 (IntAct/BioGRID) [PMID 32296183]; RNF213 (BioGRID) [PMID 33961781]; RPTOR (BioGRID) [PMID 33961781]; SEL1L3 (BioGRID) [PMID 33961781]; SEMA4C (BioGRID) [PMID 33961781]; SLC16A10 (BioGRID) [PMID 33961781]; SLC1A1 (BioGRID) [PMID 33961781]; SLC20A1 (BioGRID) [PMID 33961781]; SLC22A23 (IntAct/BioGRID) [PMID 32296183]; SLC25A14 (BioGRID) [PMID 33961781]; SLC25A15 (BioGRID) [PMID 33961781]; SMAGP (IntAct/BioGRID) [PMID 32296183]; SORT1 (BioGRID) [PMID 33961781]; STOML3 (IntAct/BioGRID) [PMID 32296183]; SV2A (BioGRID) [PMID 33961781]; TM9SF1 (BioGRID) [PMID 33961781]; TM9SF3 (BioGRID) [PMID 33961781]; TM9SF4 (BioGRID) [PMID 33961781]; TMEM106C (IntAct/BioGRID) [PMID 32296183]; TMEM131L (BioGRID) [PMID 33961781]; TMEM59 (BioGRID) [PMID 33961781]; TMEM67 (BioGRID) [PMID 33961781]; TMEM87A (BioGRID) [PMID 33961781]; TMPRSS2 (IntAct/BioGRID) [PMID 32296183].
UPK2 interacts with TNFSF11 (IntAct/BioGRID) [PMID 32296183]; TNFSF14 (IntAct/BioGRID) [PMID 32296183]; TNFSF9 (BioGRID) [PMID 33961781]; TTC27 (BioGRID) [PMID 33961781]; TUBA1A (BioGRID) [PMID 33961781]; TUBA1C (BioGRID) [PMID 33961781]; TUBB8 (BioGRID) [PMID 33961781]; TUBGCP5 (BioGRID) [PMID 33961781]; UBE3C (BioGRID) [PMID 33961781]; UPK1A (BioGRID) [PMID 12475947]; XPOT (BioGRID) [PMID 33961781]; ZNRF4 (IntAct/BioGRID) [PMID 32296183].